cellular developmental process
Candida tropicalis MYA-3404, Gene Ontology annotations

A biological process whose specific outcome is the progression of a cell over time from an initial condition to a later condition.

Identifier: GO:0048869
Parent terms: is a cellular process; is a developmental process
Child terms with annotated genes: cell differentiation (23); cell development (23)
Aspect: biological process
Evidence codes: IEA electronic annotation

Genes annotated directly (3):
- FLO8 (Flo8p): acts upstream of or within, IEA
- PDE2 (3',5'-cyclic-nucleotide phosphodiesterase): acts upstream of or within, IEA
- SET1 (histone methyltransferase): acts upstream of or within, IEA

Further genes annotated to more specific terms (23):
GOA1 SCH9 CDA2 RIM101 DIT2 NRG1 CTRG_03088 CTRG_03510 CDC11 SUV3 CLA4 CHS3 ISW2 CST20 VPS11 CDC10 CTRG_02383 PEP7 OLE1 HOG1 BMH1 RIM13 MDS3
